MTHFR
Homo sapiens, miEAA, miRTarBase mature

microRNAs (39):
hsa-miR-125a-3p hsa-miR-6870-5p hsa-miR-424-5p hsa-miR-4723-5p hsa-miR-765 hsa-miR-22-3p hsa-miR-3934-5p hsa-miR-423-3p hsa-miR-7111-5p hsa-miR-6876-5p hsa-miR-6838-5p hsa-miR-103a-3p hsa-miR-4472 hsa-miR-16-5p hsa-miR-4665-5p hsa-miR-6894-5p hsa-miR-497-5p hsa-miR-4476 hsa-miR-5010-5p hsa-miR-625-5p hsa-miR-7847-3p hsa-miR-4447 hsa-miR-764 hsa-miR-5698 hsa-miR-766-5p
hsa-miR-4480 hsa-miR-7114-5p hsa-miR-3978 hsa-miR-4318 hsa-miR-149-5p hsa-miR-15a-5p hsa-miR-7154-3p hsa-miR-195-5p hsa-miR-6814-5p hsa-miR-383-3p hsa-miR-1972 hsa-miR-92a-2-5p hsa-miR-4525 hsa-miR-15b-5p
